cytarabine
Homo sapiens, DSigDB

Evidence: ChEMBL activity

Targets (6):
- CYP1A2 (cytochrome P450 family 1 subfamily A member 2)
- CYP2C19 (cytochrome P450 family 2 subfamily C member 19)
- CYP3A4 (cytochrome P450 family 3 subfamily A member 4)
- CYP2D6 (cytochrome P450 family 2 subfamily D member 6 (gene/pseudogene))
- EHMT2 (euchromatic histone lysine methyltransferase 2): Potency 11220.2 nM
- CYP2C9 (cytochrome P450 family 2 subfamily C member 9)
